# dimethyl selenide methyltransferase activity

Organism: Rattus norvegicus
Source: Gene Ontology annotations
Aspect: molecular function
Evidence codes: IEA electronic annotation; ISO sequence orthology

Catalysis of the reaction: S-adenosyl-L-methionine + dimethyl selenide = S-adenosyl-L-homocysteine + trimethylselenonium.

Genes annotated directly (1):
- Inmt (indolethylamine N-methyltransferase): enables, IEA; ISO

Identifier: GO:0098615
Parent terms: is a methyltransferase activity
